# RP11-476C8.3

Organism: Homo sapiens
Source: miEAA, NPInter mature

microRNAs (1):
- hsa-miR-106a-3p
